Disease: Brown-Vialetto-Van Laere syndrome
Species: Homo sapiens
Database: Rat Genome Database disease ontology annotations
Description: A syndrome that is characterized by sensorineural hearing loss and a variety of cranial nerve palsies, usually involving the motor components of the seventh and ninth to twelfth cranial nerves.
Identifier: DOID:0050694
Synonyms: pontobulbar palsy and neurosensory deafness; pontobulbar palsy with deafness; progressive bulbar palsy with sensorineural deafness
Parent terms: is a sensorineural hearing loss; is a syndrome; is a progressive bulbar palsy
Child terms with annotated genes: Brown-Vialetto-Van Laere syndrome 1 (3); Brown-Vialetto-Van Laere syndrome 2 (2)
Evidence codes: EXP inferred from experiment; IAGP association of genotype and phenotype

Genes annotated directly (2):
- SLC52A2 (solute carrier family 52 member 2): EXP from CTD; IAGP from ClinVar PMID:24253200
- SLC52A3 (solute carrier family 52 member 3): EXP from CTD; IAGP from ClinVar PMID:20206331; IAGP from ClinVar PMID:21512156; 3 more

Further genes annotated to more specific terms (2):
LINC01409, PEX6
